Ependymal cell, Brain
Mus musculus, CellMarker 2.0

Cell Ontology: CL:0000065
Papers: Single-cell profiling of the developing mouse brain and spinal cord with split-pool barcoding. Science (New York, N.Y.) 2018 (PMID 29545511) | Single-Cell Transcriptomics and Fate Mapping of Ependymal Cells Reveals an Absence of Neural Stem Cell Function. Cell 2018 (PMID 29727663) | Molecular and anatomical organization of the dorsal raphe nucleus. eLife 2019 (PMID 31411560) | Single-Cell Transcriptomics and In Situ Morphological Analyses Reveal Microglia Heterogeneity Across the Nigrostriatal Pathway. Frontiers in immunology 2021 (PMID 33854507) | Endogenous neural stem cells modulate microglia and protect against demyelination. Stem cell reports 2021 (PMID 34087164) | APOΕ4 lowers energy expenditure in females and impairs glucose oxidation by increasing flux through aerobic glycolysis. Molecular neurodegeneration 2021 (PMID 34488832) | Astrocyte immunosenescence and deficits in interleukin 10 signaling in the aged brain disrupt the regulation of microglia following innate immune activation. Glia 2022 (PMID 35061297)
Tissue: Brain
Condition: normal

Marker genes (66):
- Enkur (enkurin, TRPC channel interacting protein): single-cell sequencing (PMID 29545511)
- Ttll8 (tubulin tyrosine ligase-like family, member 8): single-cell sequencing (PMID 29545511)
- Fhad1 (forkhead-associated phosphopeptide binding domain 1): single-cell sequencing (PMID 29545511)
- Cfap43 (cilia and flagella associated protein 43): reported as Wdr96; single-cell sequencing (PMID 29545511)
- Gm973 (predicted gene 973): single-cell sequencing (PMID 29545511)
- Rgs22 (regulator of G-protein signalling 22): single-cell sequencing (PMID 29545511)
- Armc3 (armadillo repeat containing 3): single-cell sequencing (PMID 29545511)
- Hdc (histidine decarboxylase): experiment (PMID 31411560)
- Kif6 (kinesin family member 6): single-cell sequencing (PMID 29545511)
- Rsph4a (radial spoke head 4 homolog A (Chlamydomonas)): experiment (PMID 33854507)
- Zbbx (zinc finger, B-box domain containing): single-cell sequencing (PMID 29545511)
- Acta2 (actin alpha 2, smooth muscle, aorta): single-cell sequencing (PMID 29727663)
- Nek11 (NIMA (never in mitosis gene a)-related expressed kinase 11): single-cell sequencing (PMID 29545511)
- Foxj1 (forkhead box J1): experiment (PMID 34488832, 35061297); single-cell sequencing (PMID 29727663)
- Tmem232 (transmembrane protein 232): single-cell sequencing (PMID 29545511)
- Spata17 (spermatogenesis associated 17): single-cell sequencing (PMID 29545511)
- Cfap44 (cilia and flagella associated protein 44): reported as Wdr52; single-cell sequencing (PMID 29545511)
- Cdhr4 (cadherin-related family member 4): experiment (PMID 31411560)
- Vwa3a (von Willebrand factor A domain containing 3A): single-cell sequencing (PMID 29545511)
- Dnah6 (dynein, axonemal, heavy chain 6): single-cell sequencing (PMID 29545511)
- Cfap299 (cilia and flagella associated protein 299): reported as 1700007G11Rik; single-cell sequencing (PMID 29545511)
- Spag17 (sperm associated antigen 17): single-cell sequencing (PMID 29545511)
- Dnah5 (dynein, axonemal, heavy chain 5): single-cell sequencing (PMID 29545511)
- Ak7 (adenylate kinase 7): single-cell sequencing (PMID 29545511)
- Ccdc60 (coiled-coil domain containing 60): single-cell sequencing (PMID 29545511)
- Adamts20 (ADAM metallopeptidase with thrombospondin type 1 motif 20): single-cell sequencing (PMID 29545511)
- Iqck (IQ motif containing K): single-cell sequencing (PMID 29545511)
- Spef2 (sperm flagellar 2): single-cell sequencing (PMID 29545511)
- Dnah12 (dynein, axonemal, heavy chain 12): single-cell sequencing (PMID 29545511)
- Dynlrb2 (dynein light chain roadblock-type 2): experiment (PMID 33854507)
- S100b (S100 protein, beta polypeptide, neural): single-cell sequencing (PMID 29727663)
- Lrguk (leucine-rich repeats and guanylate kinase domain containing): single-cell sequencing (PMID 29545511)
- Dnai3 (dynein axonemal intermediate chain 3): reported as Wdr63; single-cell sequencing (PMID 29545511)
- Odad1 (outer dynein arm docking complex subunit 1): reported as Ccdc114; single-cell sequencing (PMID 29545511)
- Drc3 (dynein regulatory complex subunit 3): reported as Lrrc48; single-cell sequencing (PMID 29545511)
- Dnah10 (dynein, axonemal, heavy chain 10): single-cell sequencing (PMID 29545511)
- Cfap65 (cilia and flagella associated protein 65): reported as Ccdc108; single-cell sequencing (PMID 29545511)
- Daw1 (dynein assembly factor with WDR repeat domains 1): single-cell sequencing (PMID 29545511)
- Clu (clusterin): single-cell sequencing (PMID 29727663)
- Spag16 (sperm associated antigen 16): single-cell sequencing (PMID 29545511)
- Ccdc146 (coiled-coil domain containing 146): single-cell sequencing (PMID 29545511)
- Dnah11 (dynein, axonemal, heavy chain 11): experiment (PMID 29545511); single-cell sequencing (PMID 29545511)
- Tmem212 (transmembrane protein 212): experiment (PMID 33854507); single-cell sequencing (PMID 29545511, 29727663)
- Dnah3 (dynein, axonemal, heavy chain 3): single-cell sequencing (PMID 29545511)
- Drc12 (dynein regulatory complex subunit 12): experiment (PMID 33854507); single-cell sequencing (PMID 29727663)
- Ccdc162 (coiled-coil domain containing 162): single-cell sequencing (PMID 29545511)
- Hydin (HYDIN, axonemal central pair apparatus protein): single-cell sequencing (PMID 29545511)
- Cfap46 (cilia and flagella associated protein 46): reported as 9330101J02Rik; single-cell sequencing (PMID 29545511)
- Rarres2 (retinoic acid receptor responder (tazarotene induced) 2): single-cell sequencing (PMID 29727663)
- Gja1 (gap junction protein, alpha 1): single-cell sequencing (PMID 29727663)
- Mia (MIA SH3 domain containing): single-cell sequencing (PMID 29727663)
- Lrriq1 (leucine-rich repeats and IQ motif containing 1): single-cell sequencing (PMID 29545511)
- Lmntd1 (lamin tail domain containing 1): reported as Ifltd1; single-cell sequencing (PMID 29545511)
- Ak9 (adenylate kinase 9): single-cell sequencing (PMID 29545511)
- Ttc29 (tetratricopeptide repeat domain 29): single-cell sequencing (PMID 29545511)
- Tm4sf1 (transmembrane 4 superfamily member 1): single-cell sequencing (PMID 29727663)
- Kif9 (kinesin family member 9): single-cell sequencing (PMID 29545511)
- Sox9 (SRY (sex determining region Y)-box 9): single-cell sequencing (PMID 29727663)
- Ttc21a (tetratricopeptide repeat domain 21A): single-cell sequencing (PMID 29545511)
- Efhb (EF hand domain family, member B): single-cell sequencing (PMID 29545511)
- Plac9 (placenta specific 9): reported as Plac9b; experiment (PMID 34087164)
- Ccdc170 (coiled-coil domain containing 170): single-cell sequencing (PMID 29545511)
- Cfap61 (cilia and flagella associated protein 61): reported as 4930529M08Rik; single-cell sequencing (PMID 29545511)
- Ccdc180 (coiled-coil domain containing 180): reported as E230008N13Rik; single-cell sequencing (PMID 29545511)
- Ucma (upper zone of growth plate and cartilage matrix associated): experiment (PMID 31411560)
- 3300002A11Rik (RIKEN cDNA 3300002A11 gene): single-cell sequencing (PMID 29545511)
